Organism: Candida albicans SC5314
Source: Candida Genome Database phenotype annotations

Genes whose perturbation gives this phenotype (2):
- ARO80 (Aro80p): null, homozygous diploid, classical genetics PMID:18836025
- RIM13 (Rim13p): null, homozygous diploid, classical genetics PMID:18836025

Phenotype: chemical compound accumulation: decreased (tryptophol)
Parent terms: is a chemical compound accumulation: decreased
